Gene list: Carcinoma Of Bladder
Species: Homo sapiens
Database: Harmonizome dataset DisGeNET Gene-Disease Associations
Link: https://www.disgenet.org/browser/0/1/0/C0699885
Set type: disease
Association: gene-disease associations curated from genetic association studies
Measurement: genetic association by data aggregation from genome-wide association and other genetic association studies

Genes (1758):
AADAC, ABCB1, ABCB10, ABCB6, ABCC1, ABCC2, ABCC3, ABCG2, ABO, ACHE, ACKR3, ACP3, ACR, ACSS1, ACSS2, ACTA2, ACTB, ACTN1, ACTN4, ACVR1B, ADAM10, ADAM15, ADGRG6, ADH1B, ADH1C,
ADM, AFF4, AGFG1, AGL, AGO1, AGO2, AGPAT4, AGR2, AGT, AGTR1, AGTR2, AHR, AHSA1, AIMP2, AK4, AKR1A1, AKR1B10, AKR1C1, AKR1C3, AKR1C4, AKT1, AKT2, ALB, ALCAM, ALDH1A1,
ALDH2, ALKBH1, ALKBH2, ALKBH3, ALKBH8, ALOX5, ALPI, ALPP, AMBP, ANG, ANGPT1, ANGPT2, ANGPTL6, ANKRD36B, ANKRD52, ANXA1, ANXA10, ANXA2, ANXA3, AOC1, AOC2, AOX1, APAF1, APC, APEX1,
APLF, APLN, APOA1, APOA4, APOBEC3A, APOBEC3B, APP, APRT, AQP4, AR, ARAF, ARHGAP18, ARHGAP24, ARHGDIB, ARID1A, ARID1B, ARL6IP5, ARMC8, ARPC4, ARPC4-TTLL3, ARR3, AS3MT, ASPM, ASS1, ATAD1,
ATF3, ATG12, ATG2B, ATG5, ATG7, ATIC, ATM, ATN1, ATP7A, ATP7B, ATR, AURKA, AURKB, AVP, AXIN1, AXIN2, AXL, AZIN2, B4GALT1, B4GALT3, BAG3, BAMBI, BAP1, BAX, BBC3,
BCAM, BCAN, BCL10, BCL2, BCL2A1, BCL2L1, BCL2L12, BCL6, BCLAF1, BDNF, BECN1, BGN, BHLHE22, BIRC3, BIRC5, BIRC7, BLACAT1, BLCAP, BLM, BLNK, BMI1, BMP10, BMP4, BPTF, BRAF,
BRCA1, BRCA2, BRD2, BRD4, BRINP1, BRMS1, BSG, BST2, BTG2, BUB1B, CA9, CACNA1A, CADM1, CALCR, CALD1, CALM1, CALM2, CALM3, CALR, CAMKMT, CAMP, CARD10, CASP2, CASP3, CASP8,
CASP9, CASR, CAT, CAV1, CBLIF, CBLL2, CBS, CBX5, CCAR2, CCDC34, CCDC6, CCK, CCL1, CCL17, CCL18, CCL2, CCL21, CCL22, CCL28, CCN2, CCN3, CCNA2, CCNB1, CCNB2, CCND1,
CCND2, CCND3, CCNE1, CCNE2, CCNH, CCNJ, CCR2, CCR4, CCR5, CCR7, CCR8, CD14, CD163, CD164, CD200, CD24, CD27, CD274, CD276, CD40, CD40LG, CD44, CD46, CD47, CD59,
CD68, CD74, CD80, CD81, CD82, CD86, CD99, CDC20, CDC25C, CDC42, CDC42EP3, CDC6, CDCA2, CDCP1, CDH1, CDH13, CDH2, CDK1, CDK15, CDK16, CDK2, CDK2AP2, CDK4, CDK6, CDK7,
CDK9, CDKAL1, CDKN1A, CDKN1B, CDKN1C, CDKN2A, CDKN2B, CEACAM1, CEACAM3, CEACAM5, CEACAM7, CEBPA, CEBPB, CENPM, CENPO, CENPU, CEP128, CEP55, CERS2, CETN3, CFAP45, CFHR1, CFL1, CFL2, CFLAR,
CFTR, CGA, CHAF1A, CHD5, CHEK1, CHEK2, CHGA, CHGB, CHPT1, CHRM3, CIB1, CIB2, CILK1, CIP2A, CIRBP, CISH, CIZ1, CKAP4, CKS2, CLASP2, CLCA4, CLDN4, CLIC3, CLK3, CLPTM1L,
CLU, CMA1, CMTM8, CNTN2, COL10A1, COL11A2, COL13A1, COL18A1, COL1A2, COL3A1, COL4A1, COL5A2, COL6A3, COMMD3-BMI1, COMT, COP1, COX7B, CPS1, CPT1B, CRAT, CREB1, CREB3L1, CREBBP, CRISP2, CRK,
CRKL, CRYZ, CSF2, CSF3, CSF3R, CST3, CSTF2, CTCF, CTCFL, CTH, CTLA4, CTNNA2, CTNNB1, CTSC, CTSD, CTSS, CTTN, CUL3, CUL4B, CUX1, CWC27, CXADR, CXCL1, CXCL10, CXCL12,
CXCL13, CXCL2, CXCL5, CXCL8, CXCR2, CXCR4, CYP19A1, CYP1A1, CYP1A2, CYP1B1, CYP27A1, CYP2A13, CYP2A6, CYP2B6, CYP2C19, CYP2D6, CYP2E1, CYP3A4, CYP3A5, CYP4B1, DAB2, DAB2IP, DAP, DAPK1, DAPK3,
DBH, DBN1, DCC, DCDC2, DCK, DCLK1, DCN, DCTN4, DCTN6, DCX, DDR1, DDX20, DDX31, DDX39A, DEDD, DEFB4A, DEFB4B, DEK, DEPDC1, DERL1, DFFA, DGCR8, DHCR24, DHDDS, DHFR,
DHRS9, DICER1, DIO3, DKK1, DKK3, DLG1, DLG5, DLGAP5, DLK1, DLL4, DMBT1, DMRTA1, DMTF1, DNA2, DNER, DNM2, DNMT1, DNMT3A, DNMT3B, DOC2A, DOCK1, DPP4, DROSHA, DSG3, DUOX2,
DUSP1, DUSP2, DXO, E2F1, E2F3, E2F4, EBI3, EBP, ECHDC1, ECM1, EDIL3, EDN1, EDNRA, EDNRB, EEF1E1, EFEMP1, EFNA1, EFNB2, EGF, EGFR, EGR1, EHMT2, EIF3A, EIF3B, EIF3D,
EIF3E, EIF4E, EIF4EBP1, EIF4G2, EIF5A2, ELAVL2, ELAVL3, ELF3, ELK1, EN2, ENO1, ENOX2, ENPP2, EOMES, EP300, EPAS1, EPCAM, EPHA2, EPHA4, EPHB2, EPHB4, EPHX1, ERAP2, ERBB2, ERBB3,
ERBB4, ERCC1, ERCC2, ERCC4, ERCC5, ERCC6, ERH, ERN1, ERVW-1, ESCO1, ESD, ESM1, ESR1, ESR2, ESRRA, ETFA, ETS1, ETS2, ETV4, ETV5, EXO1, EYA4, EZH2, F3, FABP4,
FAM107A, FANCA, FANCC, FANCD2, FANCF, FAS, FASLG, FASN, FBLN1, FBLN5, FBXW11, FBXW4, FERMT1, FERMT2, FEZ1, FEZF2, FGF1, FGF13, FGF2, FGF3, FGF4, FGF7, FGF9, FGFR1, FGFR2,
FGFR3, FGFR4, FGFRL1, FHIT, FHL1, FKBP4, FLII, FLNA, FLT1, FMN1, FN1, FOLH1, FOS, FOSB, FOSL1, FOXA1, FOXA2, FOXG1, FOXJ1, FOXM1, FOXO1, FOXO3, FOXO4, FOXP1, FOXP3,
FOXQ1, FOXR2, FPR1, FRS2, FSCN1, FSD1, FSD1L, FSIP1, FUT4, FYN, FZD4, G6PD, GABPA, GABRQ, GADD45A, GADD45G, GADL1, GALNT1, GAPDH, GAS1, GATA2, GATA3, GATA4, GCG, GDE1,
GDF15, GDF2, GDF9, GEM, GEMIN2, GEMIN4, GJA1, GJB2, GLB1, GLI1, GLI2, GLI3, GLIPR1, GLO1, GLS, GLS2, GNAS, GNB4, GNL3, GNRH1, GNRHR, GOLM1, GOLPH3, GORASP1, GPAA1,
GPER1, GPNMB, GPR137, GPR87, GPRC5A, GPT, GPX1, GPX2, GRAP2, GRB14, GRB2, GREB1, GRM4, GRN, GSK3B, GSN, GSTA1, GSTK1, GSTM1, GSTM2, GSTM3, GSTO1, GSTO2, GSTP1, GSTT1,
GSTZ1, GTF2H1, GTF2H4, GTSE1, GUSB, GZMA, H1-0, H2AX, HAS1, HAS2, HAVCR2, HCG22, HDAC2, HDAC4, HDAC6, HDAC8, HDAC9, HDGF, HEPACAM, HERPUD1, HES1, HGF, HIC1, HIC2, HIF1A,
HIPK2, HJURP, HLA-DMA, HLA-DOA, HLA-DPB1, HLA-DRB4, HLA-F, HMGA1, HMGA2, HMGB1, HMGB3, HMGN5, HMMR, HMOX1, HNF1A, HNF4G, HNMT, HNRNPA2B1, HNRNPD, HNRNPDL, HNRNPF, HNRNPK, HNRNPL, HOXA1, HOXA10,
HOXA13, HOXA9, HOXB13, HOXB2, HOXB5, HOXC9, HOXD10, HP, HPGDS, HPR, HPSE, HPSE2, HRAS, HRH1, HS3ST3B1, HSD3B1, HSD3B2, HSDL2, HSP90AA1, HSP90B1, HSPA14, HSPA1A, HSPA1B, HSPA2, HSPA4,
HSPB1, HSPB2, HSPB3, HSPD1, HSPE1, HTATIP2, HTRA1, HYAL1, IAPP, IBSP, ICAM1, ID4, IDO1, IER3, IFI27, IFIT5, IFNA1, IFNA13, IFNA17, IFNA2, IFNAR1, IFNAR2, IFNB1, IFNE, IFNG,
IFNL2, IFNW1, IGF1, IGF1R, IGF2, IGF2BP1, IGF2R, IGFBP1, IGFBP2, IGFBP3, IGFBP5, IGFBP7, IKBKB, IL10, IL10RA, IL13, IL15, IL17A, IL17B, IL17D, IL17F, IL17RA, IL17RB, IL17RC, IL18,
IL18R1, IL1A, IL1B, IL1RN, IL2, IL20, IL21, IL22, IL23A, IL23R, IL24, IL25, IL27, IL3, IL31, IL4, IL4R, IL5, IL5RA, IL6, IL6ST, ILF3, ILK, ING1, ING2,
ING4, ING5, INPP4A, INPP4B, INPP5K, INSR, IPO11, IQGAP1, IQGAP3, IRS1, ISG15, ISYNA1, ITCH, ITGA3, ITGA5, ITGA6, ITGAM, ITGAV, ITGB1, ITGB3, ITIH5, ITPR1, ITPR2, ITPR3, JAG1,
JAK1, JAK2, JARID2, JRK, JUN, JUNB, JUND, KAT2B, KAT7, KCNH2, KCNJ11, KCNN3, KDM1A, KDM2A, KDM2B, KDM3A, KDM4A, KDM5B, KDM6A, KDM6B, KDR, KEAP1, KHDRBS1, KIDINS220, KIF15,
KIF20A, KIF20B, KIF22, KIF3A, KIF5A, KIFC1, KIR3DL1, KISS1, KIT, KL, KLF4, KLF5, KLF8, KLF9, KLHL1, KLK13, KLK2, KLK3, KMT2A, KMT2B, KMT2D, KNG1, KPLCE, KPNA2, KRAS,
KRIT1, KRT14, KRT18, KRT19, KRT20, KRT5, KRT6B, KRT7, KRT9, LAMA1, LAMC2, LAMTOR2, LAPTM4B, LAPTM5, LARP6, LASP1, LCE4A, LCN1, LCN2, LCP2, LDHA, LDHB, LEP, LEPR, LETM1,
LGALS1, LGALS3, LGALS4, LGALS7, LGALS7B, LHPP, LIAT1, LIG1, LIG3, LIMK1, LIMK2, LIN28A, LIN28B, LIN9, LINGO2, LMX1A, LOX, LOXL1, LOXL4, LPAR6, LPXN, LRIG1, LRP6, LRPAP1, LRPPRC,
LTA, LTB, LTB4R2, LTBR, LUM, LURAP1, LY6K, LYPD4, LZTS1, LZTS2, MACROH2A1, MAD1L1, MAD2L1, MAGEA3, MAGT1, MAN1B1, MAP1LC3B, MAP2K1, MAP2K2, MAP2K7, MAP3K14, MAP3K5, MAP3K7, MAP3K8, MAP4,
MAP6, MAPK1, MAPK14, MAPK3, MAPK7, MAPK8, MAPK9, MAPKAPK2, MARCHF1, MARCHF8, MARCKSL1, MAS1, MAT1A, MAU2, MBD2, MBD4, MBTPS1, MCAT, MCL1, MCM5, MCM7, MCPH1, MCTS1, MDC1, MDK,
MDM2, MDM4, MED1, MED15, MED19, MED30, MEIS2, MELK, MERTK, MET, METTL13, METTL3, MEX3A, MEX3C, MFAP1, MFGE8, MFN2, MGMT, MIB1, MIF, MKI67, MLH1, MLH3, MLLT11, MLXIP,
MMP1, MMP10, MMP11, MMP12, MMP13, MMP14, MMP16, MMP2, MMP23B, MMP3, MMP7, MMP8, MMP9, MMRN1, MNX1, MOS, MPO, MRC1, MRE11, MRPL28, MRPL41, MSH2, MSH3, MSH6, MSI1,
MSI2, MSR1, MST1R, MT-CO1, MT-CO2, MT-CYB, MT1E, MT1X, MT2A, MT3, MTA2, MTARC1, MTDH, MTHFD1L, MTHFR, MTNR1B, MTOR, MTR, MTRR, MTSS1, MTUS1, MUC1, MUC2, MUC4, MUC5B,
MUC7, MUL1, MUTYH, MVP, MXD1, MXI1, MYBL2, MYC, MYCL, MYCN, MYD88, MYDGF, MYL12A, MYLIP, MYLK, MYNN, NAAA, NAIP, NAMPT, NANOG, NAT1, NAT10, NAT2, NBEA, NBN,
NCOA3, NDRG1, NDRG2, NDUFA13, NEBL, NECTIN4, NEDD4, NEDD8, NELL1, NET1, NF2, NFATC1, NFE2L2, NFIX, NFKB1, NFKB2, NGFR, NHERF2, NID2, NKX6-2, NLRP2, NLRP4, NME1, NME1-NME2, NME2,
NMU, NNMT, NNT, NOC2L, NOS1, NOS2, NOS3, NOTCH1, NOTCH2, NOX1, NPEPPS, NPLOC4, NPM1, NQO1, NR1H2, NR1I2, NR1I3, NR3C1, NR3C2, NR4A1, NRAS, NRBP1, NRG1, NRP1, NSD3,
NT5E, NTN1, NTNG2, NTRK1, NUAK1, NUAK2, NUCB2, NUDT1, NUDT21, NUDT6, NUMA1, NUP62, NUPR1, NXT1, OBP2A, OGG1, OIP5, OPCML, OPN1LW, OSMR, OTX1, OXA1L, P2RY1, P3H2, P3H4,
PA2G4, PADI2, PAEP, PAG1, PAK1, PAK5, PAN2, PARP1, PAX2, PAX5, PAX6, PAX8, PBK, PBOV1, PBRM1, PCBP2, PCBP4, PCDH10, PCDH17, PCDH8, PCMT1, PCNA, PDC, PDCD1, PDCD10,
PDCD4, PDCD6, PDE4D, PDGFRA, PDGFRB, PDIA6, PDK1, PDK4, PDLIM2, PDLIM5, PDPN, PDRG1, PEAK1, PEBP1, PECAM1, PEG10, PEMT, PENK, PFKFB3, PFKFB4, PFN1, PGAM1, PGF, PGM5, PGR,
PGRMC1, PHF14, PHLPP2, PI15, PIEZO1, PIEZO2, PIGU, PIK3C3, PIK3CA, PIK3CB, PIK3CD, PIK3CG, PIK3R1, PINX1, PITX2, PIWIL2, PKD2, PKM, PKP2, PKP3, PLAG1, PLAU, PLAUR, PLCE1, PLCL1,
PLEKHF1, PLEKHM2, PLG, PLIN2, PLK1, PLK2, PLOD1, PLOD2, PLXNA1, PMF1, PMF1-BGLAP, PML, PNO1, PNP, PNPLA2, PODXL, POLB, POLD1, POLDIP2, POLG2, POLI, PON1, PON2, POSTN, POTEF,
POU4F2, POU5F1, PPARA, PPARG, PPIG, PPM1A, PPM1B, PPM1D, PPP1CA, PPP1R2C, PPP2CB, PPP2R2A, PPP3CC, PPP5C, PRDX2, PRF1, PRIMA1, PRKAA1, PRKAA2, PRKAB1, PRKACG, PRKAR1A, PRKCA, PRKD1, PRKDC,
PRKN, PRMT5, PROM1, PROS1, PRPF31, PRRC2C, PRSS3, PRSS55, PRSS8, PRTN3, PSAT1, PSCA, PSEN1, PSG2, PSIP1, PSMB1, PSMD1, PSMD12, PSMD9, PTBP1, PTCH1, PTEN, PTGIS, PTGS1, PTGS2,
PTK2, PTK2B, PTK6, PTMA, PTP4A3, PTTG1, PTX3, PVR, PXN, PYCARD, RAB11A, RAB14, RAB1A, RAB25, RAB27A, RAB27B, RAB36, RAB38, RAB40B, RACGAP1, RAD21, RAD23B, RAD51, RAF1, RALBP1,
RALGAPA2, RALGPS2, RAP2B, RAPGEF3, RAPGEF4, RARA, RARB, RARRES1, RASA1, RASAL2, RASSF1, RASSF6, RASSF7, RB1, RBBP8, RBM5, RBP1, RBX1, RDH14, RECK, RECQL5, RELA, RELB, REN, RENBP,
RET, RFC1, RGS2, RGS20, RGS4, RGS6, RHOBTB2, RING1, RIPK4, RIT1, RMC1, RNASE3, RNF19A, RNF2, RNF43, RNF8, RNH1, ROBO1, ROBO4, ROCK1, ROCK2, ROMO1, ROS1, RPE65, RPL10,
RPP14, RPS14, RPS6KB1, RREB1, RRM1, RRM2, RSPH9, RSPO3, RTKN, RTKN2, RTRAF, RUNX1, RUNX2, RUNX3, RUVBL1, RWDD4, RXRA, S100A11, S100A16, S100A4, S100A6, S100A7, S100A8, S100A9, S1PR1,
S1PR2, S1PR3, SAGE1, SARDH, SART1, SART3, SATB1, SCAF11, SCAP, SCD, SCIN, SCO2, SDC1, SDHB, SDS, SEA, SEC11A, SELENOF, SELL, SEMA4D, SEMA6A, SEMG1, SENP2, SERPINA1, SERPINB5,
SERPINE1, SERPINF1, SESN2, SETD6, SF3B6, SFN, SFRP1, SFXN1, SGK2, SGSM3, SH3BGRL3, SH3BP2, SHBG, SHH, SHMT1, SIGLEC1, SIRT1, SIRT2, SIRT6, SIRT7, SKA1, SKP2, SLC11A1, SLC12A3, SLC12A9,
SLC14A1, SLC16A1, SLC16A10, SLC19A1, SLC22A3, SLC26A6, SLC26A8, SLC2A1, SLC2A3, SLC30A1, SLC31A1, SLC34A2, SLC35A2, SLC35F2, SLC38A3, SLC38A6, SLC39A11, SLC39A2, SLC45A3, SLC5A2, SLC6A2, SLC7A11, SLCO1B1, SLCO1B3, SLCO2B1,
SLCO6A1, SLIT2, SLPI, SLURP1, SMAD2, SMAD3, SMAD4, SMARCA1, SMG1, SMN1, SMN2, SMTN, SMUG1, SMYD2, SMYD3, SNAI1, SNAI2, SNAP25, SNRNP70, SNW1, SOAT1, SOCS1, SOCS3, SOCS6, SOD1,
SOD2, SORD, SOX1, SOX10, SOX11, SOX18, SOX2, SOX30, SOX4, SOX5, SOX7, SOX9, SPAG9, SPAM1, SPARC, SPG7, SPHK1, SPHKAP, SPINK1, SPN, SPP1, SPRR2A, SPZ1, SQSTM1, SRA1,
SREBF2, SRI, SRSF9, SRY, SSRP1, SST, SSTR1, SSTR3, ST3GAL1, ST6GAL1, ST6GALNAC1, STAB1, STAG1, STAG2, STAT1, STAT3, STIP1, STK11, STK32C, STMN1, STRN, STRN3, STS, STX1A, SUB1,
SULT1A1, SUV39H1, SUZ12, SYCE1L, SYT1, TACC3, TACSTD2, TAFAZZIN, TAGLN, TAGLN2, TAL1, TBC1D9, TBK1, TBL1XR1, TBL2, TBP, TBPL1, TBX2, TBX3, TBX5, TCF21, TCF7L2, TCIM, TEAD1, TEAD4,
TEF, TEK, TERF2, TERT, TESC, TET1, TEX19, TFAP2A, TFAP2C, TFDP1, TFPI, TFPI2, TFRC, TGFA, TGFB1, TGFB2, TGFB3, TGFBI, TGFBR1, TGFBR2, TGFBR3, TGM2, THBD, THBS1, THBS2,
THOP1, TICAM2, TIMM8A, TIMP1, TIMP2, TIMP3, TINCR, TJP1, TLK1, TLN1, TLNRD1, TLR10, TLR2, TLR3, TLR4, TLR7, TLR9, TLX3, TM4SF1, TM7SF2, TMED7, TMED7-TICAM2, TMEFF2, TMEM129, TMEM40,
TMPRSS6, TMSB10, TMX1, TNC, TNF, TNFRSF10A, TNFRSF10B, TNFRSF10C, TNFRSF11B, TNFRSF14, TNFSF10, TNKS, TOP1, TOP2A, TOP3A, TP53, TP53I3, TP53INP2, TP63, TP73, TPH1, TPM2, TPP1, TPPP, TPX2,
TRAF2, TRAF6, TRAP, TRIM13, TRIM21, TRIM24, TRIM29, TRIM59, TRIO, TRIP13, TRPM2, TRPM7, TRPM8, TRPV1, TRPV2, TSC1, TSGA10, TSPO, TTK, TTL, TTLL1, TTN, TUBB3, TUG1, TUSC1,
TWIST1, TXNIP, TYMP, TYMS, TYRO3, UBC, UBD, UBE2C, UBE2K, UBE2N, UBE2T, UBIAD1, UCK2, UCN, UGT1A10, UGT1A6, UGT1A7, UGT1A8, UGT1A9, UGT2B7, UHRF1, ULK1, UMOD, UMPS, UNC5A,
UNC5B, UNC5C, UPK1A, UPK1B, UPK2, UPK3A, URGCP, USP13, USP21, USP28, USP7, UTS2R, UTY, UVRAG, VAMP2, VANGL1, VASH1, VAX1, VCAN, VCL, VDR, VEGFA, VEGFB, VEGFC, VGF,
VHL, VIM, VIP, VPS51, VTCN1, WASF3, WDR5, WDR62, WIF1, WLS, WNK1, WNT1, WNT16, WNT3A, WNT5A, WNT6, WNT7A, WNT7B, WSB1, WTAP, WWOX, XAF1, XBP1, XIAP, XPA,
XPC, XRCC1, XRCC2, XRCC3, XRCC4, XRCC5, XRCC6, XYLT2, YAP1, YARS1, YBX1, YWHAZ, YY1, ZAR1, ZBTB2, ZBTB38, ZBTB7A, ZDHHC11, ZEB1, ZEB2, ZFP36L1, ZGPAT, ZHX2, ZKSCAN1, ZMYND10,
ZNF154, ZNF165, ZNF189, ZNF224, ZNF35, ZNF654, ZNRD2, ZSCAN12
